# THSD4

Organism: Homo sapiens
Source: miEAA, miRTarBase mature

microRNAs (55):
hsa-miR-1237-5p hsa-miR-1275 hsa-miR-1827 hsa-miR-1908-5p hsa-miR-1909-5p hsa-miR-3180 hsa-miR-3180-3p hsa-miR-3196 hsa-miR-335-5p hsa-miR-3925-3p hsa-miR-4292 hsa-miR-4308 hsa-miR-4312 hsa-miR-4438 hsa-miR-4447 hsa-miR-4472 hsa-miR-4484 hsa-miR-4488 hsa-miR-4525 hsa-miR-4649-3p hsa-miR-4665-5p hsa-miR-4697-5p hsa-miR-4706 hsa-miR-4709-3p hsa-miR-4723-5p
hsa-miR-4731-5p hsa-miR-4749-5p hsa-miR-5010-5p hsa-miR-512-3p hsa-miR-548an hsa-miR-5589-5p hsa-miR-5698 hsa-miR-619-5p hsa-miR-625-5p hsa-miR-637 hsa-miR-6506-5p hsa-miR-663a hsa-miR-665 hsa-miR-670-5p hsa-miR-6768-3p hsa-miR-6787-5p hsa-miR-6791-5p hsa-miR-6816-5p hsa-miR-6825-5p hsa-miR-6846-5p hsa-miR-6848-5p hsa-miR-6852-5p hsa-miR-6853-5p hsa-miR-6863 hsa-miR-6870-5p
hsa-miR-6882-3p hsa-miR-7111-5p hsa-miR-7160-5p hsa-miR-766-3p hsa-miR-873-5p
